microRNA set: Cenpl
Species: Mus musculus
Database: miEAA, miRTarBase mature

microRNAs (16):
mmu-miR-10a-5p mmu-miR-10b-5p mmu-miR-140-5p mmu-miR-339-5p mmu-miR-34a-5p mmu-miR-34b-5p mmu-miR-34c-5p mmu-miR-449a-5p mmu-miR-449b mmu-miR-449c-5p mmu-miR-467f mmu-miR-5107-5p mmu-miR-5135 mmu-miR-546 mmu-miR-669f-3p mmu-miR-706
